# MP_DECREASED_MARGINAL_ZONE_B_CELL_NUMBER

Organism: Mus musculus
Source: MSigDB 2026.2.Mm, Mammalian Phenotype Ontology

reduced number of CD23-negative, CD21-positive B cells of the marginal zone of the spleen expressing a B cell receptor usually reactive to bacterial cell wall components or senescent self components such as oxidized-LDL

Members (62):
Ackr3, Apoe, Arhgef1, Arid3a, Bach2, Bcl10, Blnk, Card11, Cd22, Cd79a, Cdh17, Cog6, Dock10, Dock11, Dock2, Dock8, Dtx1, Fas, Fcmr, Fnip1, Git2, Gm5544, Hax1, Ighm, Ikzf3,
Lrrc8a, Lta, Ltbr, Lyn, Maml1, Map3k14, Mtor, Nedd9, Nfkb1, Nfkb2, Nfkbia, Nfkbid, Nkx2-3, Notch2, Npy1r, Parp14, Pik3cd, Pnp, Ptpn2, Rela, Rhof, Rras2, Sash3, Sfn, Sh2d3c,
Sppl2a, St6gal1, Stk4, Syk, Tlr7, Tlr8, Tnfrsf13c, Tnfsf13b, Unc93b1, Was, Wipf1, Zeb1

Exact source: MP:0008182
